Organism: Homo sapiens
Source: DisGeNET, all sources
Class: Neoplastic Process

Score below 0.1, mostly text-mined (71):
- NFE2L2 (NFE2 like bZIP transcription factor 2)
- GABPA (GA binding protein transcription factor subunit alpha)
- TP53 (tumor protein p53)
- PPIG (peptidylprolyl isomerase G)
- CYP1A1 (cytochrome P450 family 1 subfamily A member 1)
- HRAS (HRas proto-oncogene, GTPase)
- KRT14 (keratin 14)
- PLAT (plasminogen activator, tissue type)
- AHR (aryl hydrocarbon receptor)
- BCL2 (BCL2 apoptosis regulator)
- CASP3 (caspase 3)
- CBR1 (carbonyl reductase 1)
- CDKN2A (cyclin dependent kinase inhibitor 2A)
- MAP3K8 (mitogen-activated protein kinase kinase kinase 8)
- CYP1A2 (cytochrome P450 family 1 subfamily A member 2)
- CYP1B1 (cytochrome P450 family 1 subfamily B member 1)
- CYP2A6 (cytochrome P450 family 2 subfamily A member 6)
- CYP2A7 (cytochrome P450 family 2 subfamily A member 7)
- CYP2A13 (cytochrome P450 family 2 subfamily A member 13)
- CYP2D6 (cytochrome P450 family 2 subfamily D member 6 (gene/pseudogene))
- CYP3A4 (cytochrome P450 family 3 subfamily A member 4)
- NQO1 (NAD(P)H quinone dehydrogenase 1)
- ERBB2 (erb-b2 receptor tyrosine kinase 2)
- ERBB3 (erb-b2 receptor tyrosine kinase 3)
- GSN (gelsolin)
- HMOX1 (heme oxygenase 1)
- IL1A (interleukin 1 alpha)
- IL1B (interleukin 1 beta)
- IL10 (interleukin 10)
- INSR (insulin receptor)
- KLKB1 (kallikrein B1)
- CYP4F3 (cytochrome P450 family 4 subfamily F member 3)
- SMAD7 (SMAD family member 7)
- MCM7 (minichromosome maintenance complex component 7)
- MGMT (O-6-methylguanine-DNA methyltransferase)
- MT-CO2 (mitochondrially encoded cytochrome c oxidase II)
- PCSK6 (proprotein convertase subtilisin/kexin type 6)
- PLA2G1B (phospholipase A2 group IB)
- PPARA (peroxisome proliferator activated receptor alpha)
- PTPA (protein phosphatase 2 phosphatase activator)
- PTAFR (platelet activating factor receptor)
- PTGS2 (prostaglandin-endoperoxide synthase 2)
- RAC1 (Rac family small GTPase 1)
- RAD51 (RAD51 recombinase)
- ATXN1 (ataxin 1)
- SPARC (secreted protein acidic and cysteine rich)
- SRF (serum response factor)
- WNT1 (Wnt family member 1)
- YWHAZ (tyrosine 3-monooxygenase/tryptophan 5-monooxygenase activation protein zeta)
- DEK (DEK proto-oncogene)
- IRS2 (insulin receptor substrate 2)
- IL18R1 (interleukin 18 receptor 1)
- NR1I2 (nuclear receptor subfamily 1 group I member 2)
- SLIT2 (slit guidance ligand 2)
- CXCL14 (C-X-C motif chemokine ligand 14)
- SETD1A (SET domain containing 1A, histone lysine methyltransferase)
- KEAP1 (kelch like ECH associated protein 1)
- EBI3 (Epstein-Barr virus induced 3)
- CLDN16 (claudin 16)
- RALBP1 (ralA binding protein 1)
- SND1 (staphylococcal nuclease and tudor domain containing 1)
- HPGDS (hematopoietic prostaglandin D synthase)
- RIPK4 (receptor interacting serine/threonine kinase 4)
- METTL3 (methyltransferase 3, N6-adenosine-methyltransferase complex catalytic subunit)
- CDCP1 (CUB domain containing protein 1)
- NANOG (Nanog homeobox)
- SPATC1L (spermatogenesis and centriole associated 1 like)
- PLB1 (phospholipase B1)
- NANOGP8 (Nanog homeobox retrogene P8)
- MIR21 (microRNA 21)
- MTCO2P12 (MT-CO2 pseudogene 12)

Disease: Chemical Carcinogenesis
UMLS: C0596321
